# Atypical Ductal Breast Hyperplasia

Organism: Homo sapiens
Source: DisGeNET, curated associations
Class: Neoplastic Process

Associated genes (5):
- CA9 (carbonic anhydrase 9): score 0.30; CTD; 1 papers
- HIF1A (hypoxia inducible factor 1 subunit alpha): score 0.30; CTD; 1 papers
- LDHB (lactate dehydrogenase B): score 0.30; CTD; 1 papers
- SLC2A1 (solute carrier family 2 member 1): score 0.30; CTD; 1 papers
- STAT5A (signal transducer and activator of transcription 5A): score 0.30; CTD; 1 papers

UMLS: C1332347
